Gene set: point
Species: Homo sapiens
Database: Harmonizome dataset GeneRIF Biological Term Annotations
Set type: biological term
Association: gene-biological term associations from literature-supported statements describing functions of genes
Measurement: association by literature curation

Genes (930):
ABAT, ABCA1, ABCB1, ABCB4, ABCC6, ABCD1, ABL1, ACACB, ACAT1, ACE, ACE2, ACKR1, ACO1, ACTB, ACTN1, ACTR1A, ACVR1, ACYP2, ADAM10, ADAM17, ADAP1, ADIPOR1, ADORA2A, ADORA2B, ADRB2,
AFG3L2, AGA, AGAP2, AGL, AGO2, AGT, AGTR1, AIP, AKAP9, AKIP1, AKR1D1, AKT1, AKT1S1, ALAD, ALAS1, ALB, ALDOA, ALK, ALOX12, ALOX5, ALOXE3, ALPP, AMACR, AMER1, AMH,
ANAPC16, APAF1, APC, APOA1, APOB, APOBEC1, APOBEC3G, APOE, APOH, APP, APTX, AR, ARF6, ARHGAP24, ARX, ASL, ASPA, ASS1, ATD, ATF4, ATM, ATP1A3, ATP2A1, ATP2A2, ATP5PF,
ATP7B, ATR, ATRX, AURKA, AVEN, AVIL, B2M, BACE2, BAG3, BBS2, BCL10, BCL2, BCL2L11, BCL6, BCR, BCS1L, BDNF, BECN1, BEST1, BICC1, BIRC5, BLK, BMP4, BMP5, BMP7,
BMPR1A, BP33, BRAF, BRCA1, BRCA2, BRIP1, BSG, BSND, BST2, BTG2, BTN3A1, C1QA, C1QB, C1QC, C1S, CACNA1A, CACNA1C, CACNA1H, CACNA2D1, CAGE1, CALCRL, CAMK2G, CASP8, CASP8AP2, CASP9,
CAV1, CBLC, CCK, CCKAR, CCL15, CCN2, CCNA1, CCND1, CCR2, CCR5, CD163, CD244, CD276, CD34, CD38, CD4, CD44, CD55, CD74, CD79B, CD84, CD9, CD99, CDH1, CDH2,
CDH3, CDK20, CDK4, CDKN1A, CDKN1B, CDKN2A, CEACAM16, CEMIP, CERT1, CFTR, CHEK1, CHEK2, CHI3L1, CHRM2, CHRM3, CHRNA3, CHRNA7, CHRND, CHST1, CHUK, CLCN1, CLU, CNN1, CNR1, COL1A1,
COL1A2, COL3A1, COL4A5, COL8A2, COMMD1, COMT, CPA6, CRADD, CREB1, CREBBP, CRLF2, CRP, CRYGD, CSF1R, CSF2RA, CSNK1G1, CSNK2A1, CSNK2A2, CTCF, CTNNB1, CTNND1, CTSB, CTSD, CTSS, CTTN,
CX3CR1, CXCL10, CXCL14, CXCL8, CXCR4, CYBA, CYBB, CYGB, CYP19A1, CYP21A2, CYP2C9, DACH1, DAG1, DAOA, DCC, DCDC2, DCLRE1C, DCN, DCTN1, DDC, DDR1, DHFR, DISC1, DISP1, DLG1,
DMBT1, DMD, DMRT1, DNAAF4, DNAJC13, DNM1, DOCK10, DOCK3, DOK1, DOK2, DOT1L, DPP4, DPY19L2, DPYSL5, DRD2, DRD4, DTNBP1, DUOX2, E2F4, ECE1, EDA, EDN1, EDNRB, EGFR, EGLN1,
EGR1, EIF2AK2, ELAVL1, ELOVL1, ENG, ENPP2, ENTPD5, EP300, EPB41, EPB42, ERBB2, ERBB3, ERBB4, ERCC3, ERG, ESR1, ESR2, ETFB, ETS2, ETV1, EYA1, EYA4, EZH2, F11, F12,
F2, F5, F7, F8, F9, FAAH, FABP4, FANCA, FANCD2, FANCM, FAS, FASLG, FASN, FAT1, FBN1, FCRL4, FGB, FGD1, FGFR1, FGFR2, FGFR3, FGG, FHL2, FKBP1B, FKBP5,
FKRP, FKTN, FLNA, FLT1, FLT3, FMNL1, FMR1, FOXL2, FOXM1, FOXO3, FOXP2, FRS2, FTL, FUBP1, FUT1, FUT3, FXN, G6PC2, GABPB1, GABRD, GABRR1, GAD1, GAL, GALK1, GALR2,
GALT, GAR1, GATA2, GBA1, GBP1, GCH1, GDAP1, GDF15, GDF5, GEN1, GFAP, GFPT2, GH1, GHRL, GJA1, GJB2, GJB3, GJB6, GLA, GLI1, GLI3, GLRA1, GLRB, GMNN, GNAQ,
GNAS, GNB3, GNE, GORASP2, GP1BB, GP9, GPC3, GPNMB, GPR143, GPRASP3, GPT2, GRB7, GRM3, GRN, GSK3B, GSTP1, GSTT1, GTF2E2, GYPA, H19, H2BC21, HACE1, HBA1, HBA2, HBB,
HBG1, HBG2, HCN1, HCRT, HDAC8, HFE, HIF1A, HIF3A, HIPK2, HK1, HK2, HLA-A, HLA-B, HLA-C, HLA-DPB1, HLA-DRB1, HLA-E, HMGN2, HMOX1, HNF1B, HNF4A, HNRNPA1, HNRNPD, HNRNPF, HOGA1,
HP, HPSE, HPX, HRAS, HRH1, HRH2, HRH4, HSPA1B, HSPB1, HTR1B, HTR2A, HTRA2, HUWE1, IAPP, IDE, IDH1, IDH2, IDH3B, IDS, IDUA, IFITM5, IFNA1, IFNA2, IFNG, IGF1,
IGF1R, IGF2, IGF2R, IKBKG, IL10, IL10RA, IL17A, IL1B, IL1R2, IL1RN, IL2RA, IL33, IL6, IL7, INSR, IRAK2, IREB2, IRF1, IRF6, IRF8, ITGA2B, ITGB2, ITGB3, ITPA, ITPR1,
ITPR3, JAK1, JAK2, JAK3, KARS1, KCNA1, KCNA5, KCNH2, KCNJ12, KCNJ2, KCNJ4, KCNQ1, KDM1A, KEAP1, KIAA0319, KIF11, KIF1A, KIF2C, KIF6, KIT, KLF2, KLF6, KMT2A, KPNA2, KRAS,
KRIT1, LAMB3, LAMC2, LARGE1, LCAT, LCN2, LDLR, LEP, LEPR, LGALS3, LGR5, LHCGR, LIMK2, LIN28B, LMBR1, LMNA, LNX1, LRP5, LRP6, LRRK2, LTA4H, LTB4R2, MAP2, MAP2K1, MAP3K1,
MAPK1, MAPK14, MAPK3, MAPK7, MAPK8, MAPT, MARVELD2, MB, MBD2, MBL2, MBTPS2, MC2R, MCCC1, MCHR1, MCL1, MCM4, MDC1, MDM2, MECOM, MECP2, MEFV, MEIS1, MEN1, MET, MFN2,
MIR132, MIR204, MIR20A, MIR34A, MIR93, MIRLET7A1, MITF, MKI67, MLH1, MLLT10, MME, MMP14, MMP20, MMP3, MMP9, MPL, MPZ, MRE11, MSH2, MSH6, MT-ATP6, MT-ATP8, MT-CO2, MT-ND1, MT-ND3,
MT-ND4L, MT-ND5, MT-ND6, MT-TF, MT-TI, MT-TL1, MT-TQ, MTHFR, MTNR1A, MTNR1B, MTOR, MUC1, MUC4, MYB, MYBPC3, MYC, MYCN, MYH14, MYH7, MYH9, MYOD1, NAMPT, NBN, NCAM1, NCK2,
NCKIPSD, NCOA3, NCOR1, NDC80, NDEL1, NDUFV1-DT, NEDD4, NEDD4L, NEFH, NEFL, NEK8, NELFA, NELFB, NELFCD, NELFE, NEWENTRY, NF1, NFAM1, NFE2L2, NFKB1, NFKBIA, NGF, NIPBL, NKX2-5, NOS2,
NOTCH1, NPC1, NPM1, NPPB, NPY, NQO1, NR3C1, NR4A2, NRAS, NRDC, NRXN1, NSD1, NTRK2, NUB1, NUMA1, OCRL, OPN1LW, OPN1MW, OPRD1, OPRL1, OS9, OSBPL3, OTUB1, PACRG, PADI4,
PAFAH1B1, PAK1, PARP1, PAX3, PAX6, PAX8, PAX9, PCDH15, PCK2, PCNA, PDE2A, PDGFB, PDGFRA, PDGFRB, PDHB, PDPK1, PDX1, PDZK1IP1, PER2, PEX2, PFKP, PGAM5, PGF, PGRMC2, PHB1,
PHB2, PHF6, PHOX2B, PHPT1, PICALM, PIDD1, PIK3CA, PIK3CG, PIN1, PINK1, PKLR, PLA2G15, PLAU, PLCZ1, PLK2, PLP1, PLPP3, PMP22, PNPLA3, POLB, POLG, POLR2A, POMGNT1, PON2, PORCN,
POU2F1, PPARA, PPARD, PPARG, PPARGC1A, PPIP5K2, PRDM2, PRG4, PRIMPOL, PRKCE, PRKD1, PRKDC, PRKN, PRMT5, PRNP, PROS1, PSAP, PSD4, PSEN1, PSIP1, PTEN, PTGS1, PTGS2, PTH, PTK2B,
PTPA, PTPN11, PTPN6, PTPRT, PTS, PTTG1, PTX3, RAB27A, RAC1, RAE1, RAI1, RAP1A, RASD1, RB1, RBP2, RBP4, RECQL, RET, RGS2, RGS4, RHO, RHOA, RIT1, RLBP1, RMDN3,
RMRP, RNF13, RNF167, RNF41, RNU4ATAC, ROCK1, RS1, RUNX1, RUNX1T1, RUVBL1, RUVBL2, RXFP1, RYR1, RYR2, S100A12, S100A7, S100A8, S1PR5, SAA1, SAA@, SACS, SCAP, SCD, SCGB1A1, SCN1A,
SCN4A, SCNN1A, SCNN1B, SCNN1G, SDCBP, SELENON, SEPTIN4, SERPINA1, SERPINB5, SERPINC1, SERPINE2, SETD2, SF1, SFN, SFRP2, SFTPD, SGCA, SGCE, SGK1, SH3BP2, SHH, SHOX, SIRT1, SIRT3, SKP2,
SLAMF7, SLC12A3, SLC16A2, SLC16A4, SLC19A2, SLC1A3, SLC25A13, SLC26A4, SLC26A8, SLC30A8, SLC4A1, SLC6A3, SLC6A4, SLC9A1, SLC9A8, SLITRK1, SLU7, SMAD4, SMARCA4, SMARCB1, SMARCD3, SMN1, SMN2, SMPD2, SNCA,
SNRNP200, SOAT2, SOD1, SORT1, SOST, SOX10, SOX3, SOX9, SPAST, SPG7, SPHK1, SPI1, SPINK1, SPP1, SPR, SRC, SRD5A2, ST14, ST3GAL5, STAG2, STAT1, STAT3, STAT5B, STC2, STS,
SUZ12, SYK, TAB2, TAB3, TAC1, TAS2R14, TBX21, TBX3, TBXA2R, TCF12, TCF3, TCF4, TECTA, TERT, TET2, TFF3, TFRC, TG, TGFB1, TGFB2, TGFBI, TGIF1, THBD, THRB, TIMP1,
TIMP2, TLR2, TLR4, TLR9, TMPRSS2, TNFAIP3, TNFRSF10A, TNFRSF10B, TNFSF13B, TNFSF9, TNNC1, TNXB, TOP1, TOPORS, TOR1A, TP53, TP53AIP1, TP63, TP73, TPM1, TPO, TPP1, TRA, TRAF1, TRAF6,
TRARG1, TRB, TREML2, TRIB3, TRIP6, TRPA1, TRPM7, TRPS1, TRPV3, TRPV4, TSHR, TTN, TTR, TUB, TYMP, UBAP1, UBC, UBE2V2, UCP1, UGT1A1, UGT1A10, UGT1A9, UGT2B7, UIMC1, UNC13D,
USH2A, USP20, VAMP7, VCP, VDAC1, VDR, VEGFA, VHL, VILL, VKORC1, VWF, WDR72, WNK2, WNT7A, WT1, XDH, XIAP, XIST, XRCC1, XRCC6, XYLT1, XYLT2, YAP1, YBX1, YPEL3,
YWHAZ, ZAP70, ZC3H12A, ZNF350, ZNF703
